# Wide tufts of distal phalanges

Organism: Homo sapiens
Source: Human Phenotype Ontology gene annotations

Genes with this phenotype in their diseases (1):
- COL11A1 (collagen type XI alpha 1 chain): Marshall syndrome (OMIM:154780)

Identifier: HP:0006095
Synonyms: Wide tips of outermost digital bone
Parent terms: is a Widened distal phalanges
